# nasal gland

Organism: Mus musculus
Source: Alliance of Genome Resources curated wild-type expression
Aspect: anatomical structure

Genes expressed here (6):
- Otx2 (orthodenticle homeobox 2): (TS23, RNA in situ) PMID:7779685
- Eda (ectodysplasin-A): (TS22, RNA in situ) PMID:11023871
- Ifitm1 (interferon induced transmembrane protein 1): (TS22, knock-in reporter) PMID:23115618
- Pomc (pro-opiomelanocortin-alpha): (TS25, RNA in situ) PMID:29316344
- Tfdp1 (transcription factor Dp 1): (TS24, RNA in situ) PMID:9000141
- Otx1 (orthodenticle homeobox 1): (TS23, RNA in situ) PMID:7779685

Further genes annotated to more specific terms (18):
Crispld1, Dmbx1, Fgf10, Fgfr2, Gnrh1, Homer1, Homer2, Homer3, Krt18, Met, Msx2, Penk, Rgs5, Six1, Sod1, Sox10, Tbx22, Tfap2b

Identifier: EMAPA:37871
Parent terms: is a adrenal gland; part of nasal cavity
Child terms with annotated genes: olfactory gland (13); lateral nasal gland (7); maxillary sinus gland (3); medial nasal gland (3); Steno's gland (3); nasal gland epithelium (2); nasal gland mesenchyme (1)
